striated muscle atrophy
Mus musculus, Gene Ontology annotations

A process, occurring in striated muscle, that is characterized by a decrease in protein content, fiber diameter, force production and fatigue resistance in response to different conditions such as starvation, aging and disuse.

Identifier: GO:0014891
Parent terms: is a striated muscle adaptation; is a muscle atrophy
Child terms with annotated genes: skeletal muscle atrophy (4)
Aspect: biological process
Evidence codes: IEA electronic annotation; IMP mutant phenotype; ISO sequence orthology

Genes annotated directly (2):
- Myog (myogenin): involved in, IMP PMID:21465538
- Gsn (gelsolin): involved in, IEA; ISO

Further genes annotated to more specific terms (4):
- Mstn (myostatin)
- Cflar (CASP8 and FADD-like apoptosis regulator)
- Actn3 (actinin alpha 3)
- Asb2 (ankyrin repeat and SOCS box-containing 2)
